Organism: Homo sapiens
Source: Gene Ontology annotations
Aspect: biological process
Evidence codes: IEA electronic annotation

Genes annotated directly (1):
- AGRP (agouti related neuropeptide): involved in, IEA

GO term: long-day photoperiodism
Any process that results in a change in state or activity of an organism (in terms of movement, secretion, enzyme production, gene expression, etc.) as a result of detection of, or exposure to, a day length that exceeds a particular duration known as the 'critical day length'. The critical day length varies between species. Although the term long-day is used, most species actually respond to the duration of the night, so that the response will occur when a period of darkness falls short of the number of hours defined by 24 hours minus the critical day length.
Identifier: GO:0048571
Synonyms: response to long-day; response to short-night; short-night photoperiodism
Parent terms: is a photoperiodism
